transforming growth factor beta receptor activity (GO:0005024)
Mus musculus, miEAA, GO Annotations indirect mature

microRNAs (25):
- mmu-miR-541-5p
- mmu-miR-15a-5p
- mmu-miR-1199-5p
- mmu-miR-21a-5p
- mmu-miR-340-5p
- mmu-miR-301b-3p
- mmu-miR-324-3p
- mmu-miR-93-5p
- mmu-let-7b-5p
- mmu-miR-196b-5p
- mmu-miR-3069-3p
- mmu-miR-17-5p
- mmu-miR-370-3p
- mmu-miR-425-5p
- mmu-miR-181a-5p
- mmu-miR-106a-5p
- mmu-miR-297a-5p
- mmu-miR-378a-3p
- mmu-miR-196a-5p
- mmu-miR-3095-3p
- mmu-miR-9-5p
- mmu-miR-140-5p
- mmu-miR-20a-5p
- mmu-miR-7b-5p
- mmu-miR-122-5p
